GO term: heme A biosynthetic process
Species: Xenopus laevis
Database: Gene Ontology annotations
Description: The chemical reactions and pathways resulting in the formation of heme A, a derivative of heme found in cytochrome aa3.
Identifier: GO:0006784
Synonyms: haem A biosynthesis; haem A biosynthetic process; heme A anabolism; heme A biosynthesis; heme A formation; heme A synthesis
Parent terms: is a heme biosynthetic process
Aspect: biological process
Evidence codes: IEA electronic annotation

Genes annotated directly (3):
- cox15.S (cytochrome c oxidase assembly homolog COX15 S homeolog): acts upstream of or within, IEA
- cox10.S (cytochrome c oxidase assembly factor heme A:farnesyltransferase COX10 S homeolog): acts upstream of or within, IEA
- cox10.L (cytochrome c oxidase assembly factor heme A:farnesyltransferase COX10 L homeolog): acts upstream of or within, IEA
